central zone olfactory bulb
Danio rerio, FishEnrichr library Phenotype GeneRIF Predicted zscore

Set type: genes predicted for the term from their co-expression with genes already linked to it

Genes (34):
zic3 fgfr2 tgfbi kctd12.1 fgfr3 slit3 tcf7l2 sema6a lhx9 ldb2a slit2 nes hsp70.3 lrp5 tgfb1a nsmfb agrn notch3 nr2f1a col1a2 s1pr1 plxna3 slc1a2b shox lgr4
npr2 hsp90aa1.2 slc6a5 celf2 msi2b nr4a3 dpysl3 fabp7a spred2b
